Set: BRCA1-core RNA polymerase II complex (human)
Species: Homo sapiens
Database: Enrichr library CORUM
Set type: subunits of a protein complex or assembly
Resource: http://mips.helmholtz-muenchen.de/genre/proj/corum/

Genes (13):
- POLR2J (RNA polymerase II subunit J)
- POLR2C (RNA polymerase II subunit C)
- POLR2B (RNA polymerase II subunit B)
- POLR2I (RNA polymerase II subunit I)
- POLR2E (RNA polymerase II, I and III subunit E)
- POLR2L (RNA polymerase II, I and III subunit L)
- POLR2H (RNA polymerase II, I and III subunit H)
- POLR2K (RNA polymerase II, I and III subunit K)
- POLR2D (RNA polymerase II subunit D)
- BRCA1 (BRCA1 DNA repair associated)
- POLR2F (RNA polymerase II, I and III subunit F)
- POLR2A (RNA polymerase II subunit A)
- POLR2G (RNA polymerase II subunit G)
